# increased DN3 thymocyte number

Organism: Mus musculus
Source: Mouse Genome Informatics, Mammalian Phenotype annotations of single-gene genotypes

increased number of thymocytes that have the cell surface marker phenotype CD4-negative, CD8-negative, CD44-negative, and CD25-positive and expressing the T cell receptor beta-chain in complex with the pre-T cell receptor alpha chain.

Genes whose perturbation gives this phenotype (10):
- Cd3e (CD3 antigen, epsilon polypeptide): Cd3e<tm1.1Geno>/Cd3e<tm1.1Geno> PMID:23267019
- Rag2 (recombination activating gene 2): Rag2<tm1.1Mss>/Rag2<tm1.1Mss> PMID:12433370
- Ptprc (protein tyrosine phosphatase receptor type C): Ptprc<m1Smv>/Ptprc<m1Smv> PMID:24068938
- Ptcra (pre T cell antigen receptor alpha): Ptcra<tm1Vbo>/Ptcra<tm1Vbo> PMID:17555992; Ptcra<tm1.1Shoy>/Ptcra<tm1.1Shoy> PMID:21030681
- Cdk6 (cyclin dependent kinase 6): Cdk6<tm1Phin>/Cdk6<tm1Phin> PMID:21508411; Cdk6<tm2.1Phin>/Cdk6<tm2.1Phin> PMID:21508411; Cdk6<tm4.1Phin>/Cdk6<tm4.1Phin> PMID:21508411
- Syk (spleen tyrosine kinase): Syk<tm2.1(ZAP70)Fkfr>/Syk<tm2.1(ZAP70)Fkfr> PMID:22728826
- Rnf168 (ring finger protein 168): Rnf168<Gt(156B6)Cmhd>/Rnf168<Gt(156B6)Cmhd> PMID:21552324; Rnf168<Gt(405F11)Cmhd>/Rnf168<Gt(405F11)Cmhd> PMID:21552324
- Nudcd3 (NudC domain containing 3): Nudcd3<em1(IMPC)Wtsi>/Nudcd3<em1(IMPC)Wtsi> PMID:38787962
- Vav1 (vav guanine nucleotide exchange factor 1): Vav1<tm4Tyb>/Vav1<tm4Tyb> PMID:20009105; Vav1<tm1Tyb>/Vav1<tm1Tyb> PMID:20009105
- Pole3 (polymerase (DNA directed), epsilon 3 (p17 subunit)): Pole3<tm1(KOMP)Vlcg>/Pole3<tm1(KOMP)Vlcg> PMID:32553171; Pole3<em3Tbo>/Pole3<em3Tbo> PMID:32553171; Pole3<em4Tbo>/Pole3<em4Tbo> PMID:32553171

Identifier: MP:0010133
Synonyms: increased DN3 alpha-beta immature T lymphocyte number; increased DN3 alpha-beta immature T-cell number; increased DN3 alpha-beta immature T-lymphocyte number; increased DN3 cell number; increased DN3 immature T cell number; increased TN3 cell number
Parent terms: is a increased thymocyte number; is a increased double-negative T cell number
